Rhinolophus pumilus: curated Gene Ontology annotations
Source: UniProt-GOA
Evidence codes: ISS sequence or structural similarity

mitochondrial inner membrane (cellular component, GO:0005743)
- MT-ND3 (NADH-ubiquinone oxidoreductase chain 3): located in, ISS
- MT-ND4L (NADH-ubiquinone oxidoreductase chain 4L): located in, ISS
- MT-CYB (Cytochrome b): located in, ISS

respiratory chain complex I (cellular component, GO:0045271)
- MT-ND4L: part of, ISS

mitochondrial electron transport, NADH to ubiquinone (biological process, GO:0006120)
- MT-ND3: involved in, ISS

NADH dehydrogenase (ubiquinone) activity (molecular function, GO:0008137)
- MT-ND3: enables, ISS
- MT-ND4L: enables, ISS
